Gene class: Erythrocyte maturation
Species: Homo sapiens
Database: Human Protein Atlas

Genes (10):
BRD1, EPB42, EPO, FLVCR1, HEATR3, MAEA, MIMS2, NEMP1, PTBP3, RHEX
